# Gallbladder cell, Liver

Organism: Homo sapiens
Source: CellMarker 2.0
Tissue: Liver
Condition: normal

Marker genes (1):
- SOX17 (SRY-box transcription factor 17): experiment (PMID 33602855)

Papers: Cholangiocyte organoids can repair bile ducts after transplantation in the human liver. Science (New York, N.Y.) 2021 (PMID 33602855)
